Organism: Candidozyma auris
Source: Gene Ontology annotations
Aspect: biological process
Evidence codes: IEA electronic annotation

Genes annotated directly: acts upstream of or within, IEA (7):
CJI97_001126, CJI97_004105, B9J08_005229, CJI97_005311, CJI97_004222, CJI97_001993, CJI97_004081

GO term: riboflavin biosynthetic process
The chemical reactions and pathways resulting in the formation of riboflavin (vitamin B2), the precursor for the coenzymes flavin mononucleotide (FMN) and flavin adenine dinucleotide (FAD).
Identifier: GO:0009231
Synonyms: riboflavin anabolism; riboflavin biosynthesis; riboflavin formation; riboflavin synthesis; vitamin B2 biosynthesis; vitamin B2 biosynthetic process
Parent terms: is a riboflavin metabolic process; is a water-soluble vitamin biosynthetic process; is a flavin-containing compound biosynthetic process
